Organism: Aspergillus nidulans FGSC A4
Source: Gene Ontology annotations
Aspect: molecular function
Evidence codes: IBA biological aspect of ancestor; IEA electronic annotation

Genes annotated directly (3):
- AN9400: contributes to, IBA | enables, IEA
- ANIA_08653 (glutamyl-tRNA(Gln) amidotransferase, subunit A): contributes to, IBA
- nempA: contributes to, IBA | enables, IEA

GO term: glutaminyl-tRNA synthase (glutamine-hydrolyzing) activity
Catalysis of the reaction: L-glutamine + glutamyl-tRNA(Gln) + ATP = L-glutamate + glutaminyl-tRNA(Gln) + phosphate + ADP.
Identifier: GO:0050567
Parent terms: is a carbon-nitrogen ligase activity, with glutamine as amido-N-donor; is a catalytic activity, acting on a tRNA
